Absent thumbnail
Homo sapiens, Human Phenotype Ontology gene annotations

Absence of thumb nail.

Identifier: HP:0012554
Parent terms: is a Absent fingernail

Genes with this phenotype in their diseases (23):
- ARX (aristaless related homeobox): Early infantile developmental and epileptic encephalopathy (ORPHA:1934, very rare)
- ATP6V1B2 (ATPase H+ transporting V1 subunit B2): autosomal dominant deafness - onychodystrophy syndrome (OMIM:124480, 1/1); Autosomal dominant deafness-onychodystrophy syndrome (ORPHA:79499, occasional)
- CACNA1E (calcium voltage-gated channel subunit alpha1 E): Early infantile developmental and epileptic encephalopathy (ORPHA:1934, very rare)
- CASK (calcium/calmodulin dependent serine protein kinase): Early infantile developmental and epileptic encephalopathy (ORPHA:1934, very rare)
- CDKL5 (cyclin dependent kinase like 5): Early infantile developmental and epileptic encephalopathy (ORPHA:1934, very rare)
- DMXL2 (Dmx like 2): Early infantile developmental and epileptic encephalopathy (ORPHA:1934, very rare)
- GNAO1 (G protein subunit alpha o1): Early infantile developmental and epileptic encephalopathy (ORPHA:1934, very rare)
- GRIN1 (glutamate ionotropic receptor NMDA type subunit 1): Early infantile developmental and epileptic encephalopathy (ORPHA:1934, very rare)
- GRM7 (glutamate metabotropic receptor 7): Early infantile developmental and epileptic encephalopathy (ORPHA:1934, very rare)
- KCNA1 (potassium voltage-gated channel subfamily A member 1): Early infantile developmental and epileptic encephalopathy (ORPHA:1934, very rare)
- KCNH1 (potassium voltage-gated channel subfamily H member 1): Temple-Baraitser syndrome (OMIM:611816, 2/6)
- LGI1 (leucine rich glioma inactivated 1): Early infantile developmental and epileptic encephalopathy (ORPHA:1934, very rare)
- NEUROD2 (neuronal differentiation 2): Early infantile developmental and epileptic encephalopathy (ORPHA:1934, very rare)
- PIGP (phosphatidylinositol glycan anchor biosynthesis class P): Early infantile developmental and epileptic encephalopathy (ORPHA:1934, very rare)
- PIGQ (phosphatidylinositol glycan anchor biosynthesis class Q): Early infantile developmental and epileptic encephalopathy (ORPHA:1934, very rare)
- PNKP (polynucleotide kinase 3'-phosphatase): Early infantile developmental and epileptic encephalopathy (ORPHA:1934, very rare)
- RHOBTB2 (Rho related BTB domain containing 2): Early infantile developmental and epileptic encephalopathy (ORPHA:1934, very rare)
- SCN1B (sodium voltage-gated channel beta subunit 1): Early infantile developmental and epileptic encephalopathy (ORPHA:1934, very rare)
- SCN2A (sodium voltage-gated channel alpha subunit 2): Early infantile developmental and epileptic encephalopathy (ORPHA:1934, very rare)
- SIK1 (salt inducible kinase 1): Early infantile developmental and epileptic encephalopathy (ORPHA:1934, very rare)
- SLC25A22 (solute carrier family 25 member 22): Early infantile developmental and epileptic encephalopathy (ORPHA:1934, very rare)
- SLC32A1 (solute carrier family 32 member 1): Early infantile developmental and epileptic encephalopathy (ORPHA:1934, very rare)
- TRIM8 (tripartite motif containing 8): Early infantile developmental and epileptic encephalopathy (ORPHA:1934, very rare)
